# GUGCAAA

Organism: Sus scrofa
Source: miEAA, miRBase Seed family mature

microRNAs (2):
- ssc-miR-19a
- ssc-miR-19b
